Organism: Homo sapiens
Source: Enrichr library Rummagene signatures
Set type: gene sets mined from supplementary tables of open-access papers
Resource: https://rummagene.com/

Labelled up (126):
ABCF2, ABCF2-H2BK1, ACY3, ADA, ADGRE2, ADGRE5, ADGRG5, ADK, ANXA1, ASPM, ATOX1, ATP5MC1, ATP5MC3, ATP5MF, AURKB, BRI3BP, BRIP1, CALR, CCT2, CD38, CD96, CD99, CDC6, CDK6, CENPK,
CFL1, CLEC12A, CLSPN, CP, CPA3, DARS1, DBR1, DENND1B, DEPDC7, DHX9, DUSP10, ELANE, EPX, F13A1, FABP5, FABP5P3, FANCA, GAPDH, GINS2, GLUL, GPI, HAL, HAUS6, HDC, HGF,
HMGB2, HMGN2, HPGDS, IL2RG, JPT1, KIF15, LAT2, LCP1, LDHA, LEF1, LGALS1, LRPPRC, MCM5, MCM6, MED13L, MIPEP, MPO, MS4A2, MS4A3, MYBL2, NCAPG2, NCOA4, NIBAN1, NIPSNAP3A, NIPSNAP3B,
NUCB2, OSBPL9, PAG1, PAK1, PCLAF, PLD1, PLEK, PLP2, POP7, PRKDC, PRTN3, PUM3, RAD51AP1, RMI2, RNASE2, RNASE3, RPF2, RUVBL1, SCCPDH, SDC4, SERPINB1, SHCBP1, SKA3, SLC27A2, SLC2A5,
SMC3, SMIM24, SNRNP25, SNRPD1, SPAG5, SRA1, SSH2, STMN1, TCF19, TMBIM6, TMX1, TPSAB1, TPSB2, TRAT1, TTK, TYROBP, UBE2N, UBE2NL, UBL4A, UBR7, UHRF1, USP13, VDAC1, VPREB1, VPS26C,
ZWINT

Gene list: PMC5884424-NIHMS74384-supplement-Supplementary Table 10.Xlsx-Deg GMP Vs HSC up-Unnamed 0
Study: PMC5884424
